Organism: Danio rerio
Source: FishEnrichr library Anatomy GeneRIF Predicted zscore
Set type: genes predicted for the term from their co-expression with genes already linked to it

Genes (50):
rac1a foxi1 vox cyp26a1 smo lamb1a alcamb dld hdac1 tp53 ruvbl1 rax fzd7b ccnd1 olig4 hes3 her7 meox1 rbmx hoxb1a fgf8a snai1a her1 snw1 irx7
nup62l her8a ripply1 wnt5b fgf3 wnt8-2 lama1 sulf1 sae1 fbl tbx16 sox21a smarca4a nkx2.7 apela msgn1 sec13 nom1 greb1 bmp2b cdx4 metap2b dvl2 etv4 sox3

Gene set: myoblast
